# kynureninase activity

Organism: Canis lupus familiaris
Source: Gene Ontology annotations
Aspect: molecular function
Evidence codes: IBA biological aspect of ancestor; IEA electronic annotation

Catalysis of the reaction: L-kynurenine + H2O = anthranilate + L-alanine + H+. Also acts on 3'-hydroxykynurenine and some other (3-arylcarbonyl)- alanines.

Genes annotated directly (1):
- KYNU (kynureninase): enables, IEA; IBA

Identifier: GO:0030429
Parent terms: is a hydrolase activity, acting on carbon-carbon bonds, in ketonic substances
